# histone deacetylase activity, NAD-dependent

Organism: Pseudomonas aeruginosa PAO1
Source: Gene Ontology annotations
Aspect: molecular function
Evidence codes: IBA biological aspect of ancestor

Catalysis of the reaction: N(6)-acetyl-L-lysyl-[histone] + NAD+ + H2O = L-lysyl-[protein] + 2''-O-acetyl-ADP-D-ribose + nicotinamide. This reaction transfers an acetyl group from a histone to NAD, producing nicotinamide.

Genes annotated directly (1):
- PA1125 (NAD-dependent protein deacylase): enables, IBA

Identifier: GO:0017136
Synonyms: NAD-dependent histone deacetylase activity; NAD-dependent histone lysine deacetylase activity
Parent terms: is a histone deacetylase activity; is a NAD-dependent protein lysine deacetylase activity
